Organism: Mus musculus
Source: Mouse Genome Informatics, Mammalian Phenotype annotations of single-gene genotypes

Genes whose perturbation gives this phenotype (3):
- Lmna (lamin A): Lmna<Dhe>/Lmna<+> PMID:20376364
- Ankrd11 (ankyrin repeat domain 11): Ankrd11<Yod>/Ankrd11<+> PMID:17986521
- Gtf2ird1 (general transcription factor II I repeat domain-containing 1): Gtf2ird1<Gt(XE465)Byg>/Gtf2ird1<+> PMID:19109438

Phenotype: abnormal frontonasal suture morphology
any structural anomaly of the dense, fibrous connective tissue joint between the frontal and nasal bones
Identifier: MP:0010043
Parent terms: is a abnormal craniofacial suture morphology
